Organism: Gallus gallus
Source: Gene Ontology annotations
Aspect: cellular component
Evidence codes: IBA biological aspect of ancestor; IDA direct assay; IEA electronic annotation; ISS sequence or structural similarity

Genes annotated directly (17):
- GLYR1 (glyoxylate reductase 1 homolog): is active in, IBA; IEA
- BRD3 (bromodomain containing 3): is active in, IBA; IEA
- ATP5I (ATP synthase, H+ transporting, mitochondrial Fo complex subunit E): located in, IDA (part of oviduct; part of spleen; part of liver) PMID:2021645
- PGR (progesterone receptor): is active in, IBA; IEA | located in, IDA (part of oviduct; part of liver) PMID:2021645
- PARPBP (PARP1 binding protein): is active in, IBA | located in, IEA; ISS
- HSF2 (heat shock transcription factor 2): located in, IDA (exists during response to heat) PMID:21813737; IEA
- HSF1 (heat shock transcription factor 1): located in, IDA PMID:8972228; IEA
- HSF3 (heat shock factor protein 3): located in, IDA (exists during response to heat) PMID:21813737; IDA PMID:8972228; IEA
- CHEK1 (checkpoint kinase 1): located in, ISS
- HMGB2 (high mobility group box 2): located in, ISS; IEA
- MSL2 (MSL complex subunit 2): is active in, ISS; IEA
- SERPINB10B (serpin peptidase inhibitor, clade B (ovalbumin), member 10 B): located in, IDA (part of nucleate erythrocyte) PMID:1729133
- PPP2CB (protein phosphatase 2 catalytic subunit beta): is active in, ISS
- GATA3 (GATA binding protein 3): located in, ISS; IEA
- BRD2 (bromodomain containing 2): is active in, IBA; IEA
- POLR1A (RNA polymerase I subunit A): part of, IEA
- HNRNPKL (heterogeneous nuclear ribonucleoprotein K like): located in, ISS

Genes annotated directly: is active in, IBA (76):
- A0A8V0X2U4
- A0A8V0ZIL0
- A0A8V0ZSY5
- AKIRIN2 (akirin 2)
- ASF1A (anti-silencing function 1A histone chaperone)
- BAZ2B (bromodomain adjacent to zinc finger domain 2B)
- BRD4 (bromodomain containing 4)
- CHD1 (chromodomain helicase DNA binding protein 1Z)
- CHD1W (chromodomain helicase DNA binding protein 1W)
- CHD2 (chromodomain helicase DNA binding protein 2)
- CHD4 (chromodomain helicase DNA binding protein 4)
- CHD5 (chromodomain helicase DNA binding protein 5)
- CHD6 (chromodomain helicase DNA binding protein 6)
- CHD7 (chromodomain helicase DNA binding protein 7)
- EHMT1 (euchromatic histone lysine methyltransferase 1)
- ESR2 (estrogen receptor 2)
- ESRRG (estrogen related receptor gamma)
- HNRNPAB (heterogeneous nuclear ribonucleoprotein A/B)
- HNRNPD (heterogeneous nuclear ribonucleoprotein D)
- HNRNPDL (heterogeneous nuclear ribonucleoprotein D like)
- JARID2 (jumonji and AT-rich interaction domain containing 2)
- JMJD1C (jumonji domain containing 1C)
- KAT6A (lysine acetyltransferase 6A)
- KAT6B (lysine acetyltransferase 6B)
- KDM3A (lysine demethylase 3A)
- KDM3B (lysine demethylase 3B)
- KDM4A (lysine demethylase 4A)
- KDM4B (lysine demethylase 4B)
- KDM5A (lysine (K)-specific demethylase 5A)
- KDM5B (lysine demethylase 5B)
- LOC107050721 (chromodomain-helicase-DNA-binding protein 3-like)
- LOC107054982 (zinc finger MIZ domain-containing protein 2-like)
- LOC121108224 (transcription factor 4-like)
- MGA (MAX dimerization protein MGA)
- MIS18A (MIS18 kinetochore protein A)
- NAP1L1 (nucleosome assembly protein 1 like 1)
- NAP1L4 (nucleosome assembly protein 1 like 4)
- NR3C1 (nuclear receptor subfamily 3 group C member 1)
- NR6A1 (nuclear receptor subfamily 6 group A member 1)
- NSD1 (nuclear receptor binding SET domain protein 1)
- PHF10 (PHD finger protein 10)
- PIAS3 (protein inhibitor of activated STAT 3)
- PIAS4 (protein inhibitor of activated STAT 4)
- RAD17 (RAD17 checkpoint clamp loader component)
- RB1 (RB transcriptional corepressor 1)
- RBL1 (RB transcriptional corepressor like 1)
- RBL2 (RB transcriptional corepressor like 2)
- SIN3A (SIN3 transcription regulator family member A)
- SIN3B (SIN3 transcription regulator family member B)
- SMARCA5
- SMARCAD1
- SMC2 (structural maintenance of chromosomes 2)
- TARDBP (TAR DNA binding protein)
- TBR1 (T-box, brain, 1)
- TBX1 (T-box 1)
- TBX15 (T-box transcription factor 15)
- TBX18 (T-box transcription factor 18)
- TBX19 (T-box transcription factor 19)
- TBX2 (T-box transcription factor 2)
- TBX20 (T-box 20)
- TBX21 (T-box transcription factor 21)
- TBX22 (T-box 22)
- TBX3 (T-box transcription factor 3)
- TBX5 (T-box 5)
- TBX6 (MGA, MAX dimerization protein)
- TCF7 (transcription factor 7)
- TCF7L1 (transcription factor 7 like 1)
- TP53 (tumor protein p53)
- TP73 (tumor protein p73)
- TRIM24 (tripartite motif containing 24)
- TRIM33 (tripartite motif containing 33)
- TRIM66 (tripartite motif containing 66)
- VRTN (vertebrae development associated)
- WHSC1 (Wolf-Hirschhorn syndrome candidate 1)
- WHSC1L1 (Wolf-Hirschhorn syndrome candidate 1-like 1)
- ZMIZ1 (zinc finger MIZ-type containing 1)

Genes annotated directly: is active in, IEA (25):
ARX, CTPS1, EP300, FIGNL1, FOXO1, HDAC3, INTS6, IRF7, JAK2, JUN, MLXIPL, MORC4, MPHOSPH8, MYC, NELFE, NFKB1, PPHLN1, PPP2CA, PRKDC, SRSF1, TLE3, TNRC18, VDR, ZNF76, ZNF800

Genes annotated directly: located in, IEA (168):
FAAP24, SETD5, RPA2, A0A8V0X4X8, PLCB1, RAD21, DDX11, RCC1, NCOA3, CAPN2, LOC121108097, RARA, SFPQ, RBBP4, PLK2, SUV39H2, ISL1, MTBP, FANCL, PRMT5, ANKRD17, NR4A1, H1-0, MSH6, MAEL,
ATF2, HMGN4, SPRTN, HPF1, NR1H3, A0A8V0YHD2, TBP, MACROH2A2, RAN, ZBTB46, LEMD2, NR0B2, STAG1, NFE2L2, THAP5, FANCF, HMGN1, MYOD1, NR1D1, VRK1, NFATC1, LOC107050199, HMGN5, FANCC, ORC3,
GATA4, OTUD5, BASP1, CREB3L1, ETV3, SRPK2, NASP, LHX3, NPM2, AKAP8L, CHMP2A, UHRF2, PINK1, CHAF1B, NEDD4, RIF1, KMT2E, RAD54L2, RAD51, IST1, THAP8, POGZ, FAAP100, DPF2, DLX5,
NRIP1, HLCS, COPS5, SMCR8, CHMP7, POLE3, APTX, IRF1, HDAC1, PCYT2, CEBPB, RXRA, TAF4, PPP4R2, PAWR, GATA5, ZMYND8, MBD3, BPTF, MAX, FANCA, ILK, NFATC2, LOC107051449, SATB1,
PCGF2, UPF1, HMGA2, BUD31, FANCM, FANCE, WBP2, ZEB2, NHLH2, POU4F1, HAND2, PHOX2B, A0A8V0ZYL9, UBE2B, TRIM28, RUNX3, FANCG, SIRT1, UHRF1, HMGN2P46, MIXL1, WDR82, EME1, DFFB, FANCB,
STAT6, E2F1, H2AX, PARK7, NUCKS1, CENPS, WAPL, FAM120C, PAX6, HTRA2, ORC5, SRPK1, PLK1, SLX4, CBX1, RAD51AP1, FER, PBXIP1, HIF1A, HMGA1, CREBBP, PRDM10, ZNF385A, ARID1A, TIMELESS,
ZNF618, MCM2, LOC101749377, UBR5, KLHDC3, COPS9, MEF2A, HSF4, MBD2, WDR43, ZNF827, CBX3, ORC2, SMC3, STAT1, STAT3, AHCTF1, SRF

Genes annotated directly: is active in, IBA | located in, IEA (29):
A0A8V0YCN1, AR, CBX8, CHAF1A, DFFA, EOMES, ESCO1, ESCO2, ESR1, HIRA, KDM1A, KDM4C, MAU2, NCOR1, NCOR2, OIP5, PDS5A, PDS5B, RNF219, SMARCA1, SMARCA2, SMARCA4, STAG2, STAG3, TBXT,
TCF12, TCF3, TCF7L2, YY2

Genes annotated directly: located in, IEA; ISS (6):
- FBXO18 (F-box protein, helicase, 18)
- LOXL2 (lysyl oxidase like 2)
- PARP1 (poly(ADP-ribose) polymerase 1)
- PCNA (proliferating cell nuclear antigen)
- TGM2 (transglutaminase 2)
- TIPIN (TIMELESS interacting protein)

Further genes annotated to more specific terms (205):
A0A8V0X2J5, A0A8V0X2U7, A0A8V0X4Y2, A0A8V0X885, A0A8V0Y8Y5, A0A8V0YDA5, A0A8V0YF45, A0A8V0YH91, A0A8V0YLZ9, A0A8V0YNX2, A0A8V0YP06, A0A8V0YPU1, A0A8V0YVZ5, A0A8V0ZGC6, A0A8V0ZZT9, A0A8V1AF36, ACTB, ACTG1, ACTG1L, ACTL6A, ACTR5, ACTR6, ACTR8, AFF4, ALKBH1,
ANAPC7, ANP32E, ARID1B, ASB7, ATRX, BAZ1A, BAZ1B, BAZ2A, BCAS3, BCL11A, BCL11B, BCL7A, BCL7B, BEND3, BICRA, BRD1, BRD8, BRD9, BRMS1L, BRPF1, BRPF3, CBX2, CBX5, CDK2AP2, CECR2,
CENPA, CFDP1, CHRAC1, CPSF6, CTNNB1, CTR9, DMAP1, DNMT1, DNMT3A, DPF1, DR1, EED, ENY2, EP400, EPC1, EPC2, ERCC6, EXOSC10, EXOSC3, EXOSC5, F1P5G5, FAM60A, G2E3, GATAD2A, GLTSCR1L,
GLTSCR2, H1-01, H1-010, H1-03, H1-10, H1-1L, H1-1R, H2A2BL, H2AC39, H2AFB2, H2AFYMACROH2A1, H2AZ1, H2AZ2, H2B-I, H2B-VII, H2BC35, H2BC38, H2BK1, H3-3A, H3-3B, H4C37, H4C38, HDAC2, HELLS, HIST1H2B5L,
HMGXB4, HP1BP3, ICE2, ID2, IKZF1, INCENP, ING1, ING3, ING4, INO80, INO80B, INO80C, INO80D, IRF4, JADE1, JADE2, KANSL1, KANSL1L, KANSL2, KANSL3, KAT14, KAT2A, KAT2B, KAT7, LRWD1,
LUZP1, MBIP, MCRS1, MEAF6, MMS22L, MORC1, MORF4L1, MRGBP, MSL1, MSL3, MTA1, MTA2, MTA3, MYBBP1A, NCAPD3, NFRKB, NUFIP1, OGT, P02263, P09987, P15340, P35062, PBRM1, PHC1, PHF12,
PHF20L1, POLE4, POU4F2, PSIP1, RBBP7, RNF20, RSF1, SALL1, SAP130, SF3B1, SFR1, SGF29, SHPRH, SLF1, SMARCB1, SMARCC1, SMARCC2, SMARCD1, SMARCD2, SMARCD3, SMARCE1, SS18, SS18L1, SSRP1, SUDS3,
SUPT20H, SUPT3H, SUPT7L, SUZ12, TADA1, TADA2A, TADA2B, TADA3, TAF10, TAF12, TAF2, TAF5L, TAF7, TAF9, TASOR, TNKS1BP1, TOP2A, TOP2B, TRNP1, TRRAP, TTC37, UCHL5, USP22, VPS72, WDR61,
WDR76, YEATS2, YEATS4, ZBTB18, ZZZ3

GO term: chromatin
The ordered and organized complex of DNA, protein, and sometimes RNA, that forms the chromosome.
Identifier: GO:0000785
Parent terms: is a cellular anatomical structure; part of chromosome
Child terms with annotated genes: histone acetyltransferase complex (66); nucleosome (56); euchromatin (32); heterochromatin (51); perichromatin fibrils (3); Swi5-Sfr1 complex (2); HULC complex (2); Set3 complex (2); FACT complex (3); CENP-A containing chromatin (1); Rpd3L-Expanded complex (2); SWI/SNF superfamily-type complex (69); Sin3-type complex (10)
